MGST3
Homo sapiens, Enrichr library BioPlex 2017

Set type: proteins that physically interact with the named protein or belong to its complex
Resource: http://bioplex.hms.harvard.edu/

Genes (11):
- ATP6V0A1 (ATPase H+ transporting V0 subunit a1)
- BIRC6 (baculoviral IAP repeat containing 6)
- GAPDHS (glyceraldehyde-3-phosphate dehydrogenase, spermatogenic)
- GLMN (glomulin)
- HRAS (HRas proto-oncogene, GTPase)
- HSPA12A (heat shock protein family A (Hsp70) member 12A)
- NMT1 (N-myristoyltransferase 1)
- NMT2 (N-myristoyltransferase 2)
- RAP1A (RAP1A, member of RAS oncogene family)
- S100A13 (S100 calcium binding protein A13)
- SVIP (small VCP interacting protein)
